# mitochondrial calcium ion homeostasis

Organism: Caenorhabditis elegans
Source: Gene Ontology annotations
Aspect: biological process
Evidence codes: IBA biological aspect of ancestor; IEA electronic annotation; IMP mutant phenotype

Any process involved in the maintenance of an internal steady state of calcium ions within the cytoplasm of a cell or between mitochondria and their surroundings.

Genes annotated directly (5):
- emre-1 (Essential MCU regulator, mitochondrial): involved in, IMP PMID:27099988; IEA; IBA
- mcu-1 (Calcium uniporter protein, mitochondrial): involved in, IMP PMID:25313960; IEA; IBA
- micu-1 (Calcium uptake protein 1 homolog, mitochondrial): involved in, IBA
- micu-3 (EF-hand domain-containing protein): involved in, IBA
- pdzd-8 (PDZ Domain containing): involved in, IEA; IBA

Identifier: GO:0051560
Synonyms: calcium ion homeostasis in mitochondria; calcium ion homeostasis in mitochondrion; mitochondrial calcium ion concentration regulation; regulation of calcium ion concentration in mitochondria; regulation of calcium ion concentration in mitochondrion; regulation of mitochondrial calcium ion concentration
Parent terms: is a intracellular calcium ion homeostasis
Child terms with annotated genes: positive regulation of mitochondrial calcium ion concentration (1)
